Organism: Homo sapiens
Source: Harmonizome dataset PFOCR Pathway Figure Associations 2024
Set type: pathway
Association: protein-pathway associations extracted from figures in published literature
Measurement: association by literature curation

Genes (11):
TLR4 TIRAP IRF5 IRF3 TAB1 UBE2N MYD88 IRAK4 TAB2 TRAF6 TAB3

Gene list: PMC3053440__F1
Toll-like receptor signaling pathway (Pathway Figure Optical Character Recognition, )
Study: PMC3053440
Link: https://pfocr.wikipathways.org/figures/PMC3053440__F1.html
